GO Biological Process Annotations 2015
Organism: Homo sapiens
Source: Harmonizome

## regulation of carbohydrate phosphatase activity
Any process that modulates the frequency, rate or extent of carbohydrate phosphatase activity, the catalysis of the hydrolysis of phosphate from a carbohydrate phosphate. (Gene Ontology, GO_0032113)
Genes: IFNG

## negative regulation of interferon-alpha biosynthetic process
Any process that stops, prevents, or reduces the frequency, rate or extent of the chemical reactions and pathways resulting in the formation of interferon-alpha. (Gene Ontology, GO_0045355)
Genes: IL10

## alveolar secondary septum development
The progression of a secondary alveolar septum over time, from its formation to the mature structure. A secondary alveolar septum is a specialized epithelium that subdivides the initial saccule. (Gene Ontology, GO_0061144)
Genes: FGFR3, FGFR4

## regulation of mitochondrial dna replication
Any process that modulates the rate, frequency or extent of the process in which new strands of DNA are synthesized in the mitochondrion. (Gene Ontology, GO_0090296)
Genes: LIG3, LONP1, PID1, STOML2

## purine deoxyribonucleoside diphosphate metabolic process
The chemical reactions and pathways involving purine deoxyribonucleoside diphosphate, a compound consisting of a purine base linked to a deoxyribose sugar esterified with diphosphate on the sugar. (Gene Ontology, GO_0009182)
Genes: AK5, AK9, GUK1, NUDT18

## regulation of metanephric mesenchymal cell migration
Any process that modulates the frequency, rate or extent of metanephric mesenchymal cell migration. (Gene Ontology, GO_2000589)
Genes: ADIPOQ, PDGFA, PDGFB, PDGFRB

## plasma membrane raft organization
A process that is carried out at the cellular level which results in the assembly, arrangement of constituent parts, or disassembly of plasma membrane rafts. (Gene Ontology, GO_0044857)
Genes: CAV1, CAV2, CAV3, EMP2, PACSIN2

## central nervous system myelin maintenance
The process in which the structure and material content of mature central nervous system myelin is kept in a functional state. (Gene Ontology, GO_0032286)
Genes: CLU, FA2H, MYRF, PTEN

## positive regulation of plasma cell differentiation
Any process that activates or increases the frequency, rate or extent of plasma cell differentiation. (Gene Ontology, GO_1900100)
Genes: XBP1

## regulation of dna demethylation
Any process that modulates the frequency, rate or extent of DNA demethylation. (Gene Ontology, GO_1901535)
Genes: DPPA3, TRIM28

## cellular response to copper ion
Any process that results in a change in state or activity of a cell (in terms of movement, secretion, enzyme production, gene expression, etc.) as a result of a copper ion stimulus. (Gene Ontology, GO_0071280)
Genes: AOC1, AQP1, AQP2, MT1G, PRNP, SNCA

## interleukin-5-mediated signaling pathway
A series of molecular signals initiated by the binding of interleukin-5 to a receptor on the surface of a cell, and ending with regulation of a downstream cellular process, e.g. transcription. (Gene Ontology, GO_0038043)
Genes: CSF2RB, IL5RA

## protein localization to chromatin
Any process in which a protein is transported to, or maintained at, a part of a chromosome that is organized into chromatin. (Gene Ontology, GO_0071168)
Genes: ESCO2, EZH2, PLK1, RAD21, WAPL

## negative regulation of cellular respiration
Any process that stops, prevents or reduces the frequency, rate or extent of cellular respiration. (Gene Ontology, GO_1901856)
Genes: DNAJC15, SNCA, TRAP1

## negative regulation of chondrocyte proliferation
Any process that stops, prevents, or reduces the frequency, rate or extent of the multiplication or reproduction of chondrocytes by cell division, resulting in the expansion of their population. A chondrocyte is a polymorphic cell that forms cartilage. (Gene Ontology, GO_1902731)
Genes: BMPR1B, BMPR2

## vitamin a transport
The directed movement any form of vitamin A into, out of or within a cell, or between cells, by means of some agent such as a transporter or pore. Vitamin A is any of several retinoid derivatives of beta-carotene, primarily retinol, retinal, or retinoic acid. (Gene Ontology, GO_0071938)
Genes: STRA6

## regulation of metanephric ureteric bud development
Any process that modulates the frequency, rate or extent of metanephric ureteric bud development. (Gene Ontology, GO_2001074)
Genes: BASP1, WT1

## negative regulation of histone deacetylation
Any process that stops, prevents, or reduces the frequency, rate or extent of the removal of acetyl groups from histones. (Gene Ontology, GO_0031064)
Genes: FOXP3, KDM5A, SKI, UCN, USP17L2

## toll signaling pathway
A series of molecular signals initiated by the binding of an extracellular ligand to the receptor Toll on the surface of a target cell, and ending with regulation of a downstream cellular process, e.g. transcription. (Gene Ontology, GO_0008063)
Genes: PALM3, PELI1, PELI2, PELI3, TRAF3

## protein localization to plasma membrane raft
A process in which a protein is transported to, or maintained in, a location within a plasma membrane raft. (Gene Ontology, GO_0044860)
Genes: ATP1B1, CAV1, CLIP1, TSC2

## mitochondrial rna 3'-end processing
Any process involved in forming the mature 3' end of an RNA molecule transcribed from a mitochondrial genome; occurs in the mitochondrion. (Gene Ontology, GO_0000965)
Genes: ELAC2, PNPT1, SUPV3L1

## oligopeptide transmembrane transport
The directed movement of an oligopeptide across a membrane by means of some agent such as a transporter or pore. Oligopeptides are molecules that contain a small number (2 to 20) of amino-acid residues connected by peptide linkages. (Gene Ontology, GO_0035672)
Genes: CDH17, SLC15A1

## axis elongation involved in somitogenesis
The developmental growth that results in the elongation of the rostral-caudal axis that contributes to somitogenesis. (Gene Ontology, GO_0090245)
Genes: LRP6, MED12, WNT3A

## exonucleolytic trimming involved in rrna processing
Exonucleolytic digestion of a pre-rRNA molecule in the process to generate a mature rRNA molecule. (Gene Ontology, GO_0000459)
Genes: ERI1, ERI3, EXOSC2, EXOSC3

## histone h3-k4 demethylation
The modification of histone H3 by the removal of a methyl group from lysine at position 4 of the histone. (Gene Ontology, GO_0034720)
Genes: RIOX1, KDM1A, KDM1B, KDM5B, KDM5C, KDM5D

## vitelline membrane formation
Construction of the vitelline membrane portion of the egg shell, a rigid structure required to maintain the shape of the egg. (Gene Ontology, GO_0030704)
Genes: IHH

## regulation of long-term synaptic potentiation
Any process that modulates the frequency, rate or extent of long-term synaptic potentiation. (Gene Ontology, GO_1900271)
Genes: DRD2, NLGN3, PAIP2, RELN, SHANK3

## regulation of mismatch repair
Any process that modulates the frequency, rate or extent of mismatch repair. (Gene Ontology, GO_0032423)
Genes: AXIN2, PRKCG

## negative regulation of fat cell proliferation
Any process that stops or decreases the rate or extent of fat cell proliferation. (Gene Ontology, GO_0070345)
Genes: E2F1, E2F3, GATA2, PER2, TFDP1

## nucleotide-excision repair, preincision complex assembly
The aggregation, arrangement and bonding together of proteins on DNA to form the multiprotein complex involved in damage recognition, DNA helix unwinding, and endonucleolytic cleavage at the site of DNA damage. This assembly occurs before the phosphodiester backbone of the damaged strand is cleaved 3' and 5' of the site of DNA damage. (Gene Ontology, GO_0006294)
Genes: GTF2H5

